brush border membrane
Gallus gallus, Gene Ontology annotations

The portion of the plasma membrane surrounding the brush border.

Identifier: GO:0031526
Parent terms: is a cell projection membrane; part of brush border; part of apical plasma membrane
Aspect: cellular component
Evidence codes: IBA biological aspect of ancestor; IEA electronic annotation

Genes annotated directly: is active in, IBA | located in, IEA (4):
SLC6A19, CYBRD1, ATP6V0A4, SLC3A1

Genes annotated directly: is active in, IBA (5):
- GNA13 (G protein subunit alpha 13)
- MFSD10 (major facilitator superfamily domain containing 10)
- GNA12 (G protein subunit alpha 12)
- SLC9A3 (solute carrier family 9 member A3)
- PLB1 (phospholipase B1)

Genes annotated directly: located in, IEA (18):
B4GALT1, SLC9A3R1, SLC26A6, CD36, LRP2, SLC11A2, CDHR2, SLC28A3, TMEM27, SLC6A18, AQP1, LIMA1, A0A8V0Y409, SLC7A9, CA4, A0A8V0YTN5, SLC7A11, SLC22A5
